Leukocyte adhesion deficiency type III
Homo sapiens, Orphanet rare diseases and associated genes

A form of leukocyte adhesion deficiency (LAD) characterized by both severe bacterial infections and a severe bleeding disorder.

Identifier: ORPHA:99844
Parent terms: is a Osteopetrosis and related disorders; is a Leukocyte adhesion deficiency

Associated genes (1):
- FERMT3 (FERM domain containing kindlin 3): disease-causing germline mutation(s) (loss of function)
